Organism: Homo sapiens
Source: Harmonizome dataset DisGeNET Gene-Disease Associations
Set type: disease
Association: gene-disease associations curated from genetic association studies
Measurement: genetic association by data aggregation from genome-wide association and other genetic association studies

Genes (14):
- ARG1 (arginase 1)
- ATF6 (activating transcription factor 6)
- CFD (complement factor D)
- DDIT3 (DNA damage inducible transcript 3)
- GSTT1 (glutathione S-transferase theta 1)
- HSPA5 (heat shock protein family A (Hsp70) member 5)
- NLRP3 (NLR family pyrin domain containing 3)
- NOS2 (nitric oxide synthase 2)
- PRDX1 (peroxiredoxin 1)
- PRDX2 (peroxiredoxin 2)
- SERPINA1 (serpin family A member 1)
- SPP1 (secreted phosphoprotein 1)
- TNF (tumor necrosis factor)
- TPM4 (tropomyosin 4)

Set: Pulmonary Fibrosis - From Asbestos Exposure
Link: https://www.disgenet.org/browser/0/1/0/C2930617
